Gene set: DNA N-glycosylase activity
Species: Homo sapiens
Database: Harmonizome dataset GO Molecular Function Annotations 2023
Description: Catalysis of the removal of damaged bases by cleaving the N-C1' glycosidic bond between the target damaged DNA base and the deoxyribose sugar. The reaction releases a free base and leaves an apurinic/apyrimidinic (AP) site. (Gene Ontology, GO_0019104)
Link: http://amigo.geneontology.org/amigo/term/GO:0019104
Set type: molecular function
Association: gene-molecular function associations from curated gene annotations
Measurement: association by literature curation

Genes (10):
- MUTYH (mutY DNA glycosylase)
- TDG (thymine DNA glycosylase)
- MBD4 (methyl-CpG binding domain 4, DNA glycosylase)
- NEIL2 (nei like DNA glycosylase 2)
- MPG (N-methylpurine DNA glycosylase)
- RPS3 (ribosomal protein S3)
- NTHL1 (nth like DNA glycosylase 1)
- SMUG1 (single-strand-selective monofunctional uracil-DNA glycosylase 1)
- NEIL3 (nei like DNA glycosylase 3)
- NEIL1 (nei like DNA glycosylase 1)
